# Granular vesicle

Organism: Homo sapiens
Source: Enrichr library Jensen COMPARTMENTS
Set type: proteins located in a subcellular compartment
Resource: http://compartments.jensenlab.org/

Genes (68):
- A2ABN6
- ACHE (acetylcholinesterase (Yt blood group))
- AMT (aminomethyltransferase)
- AVP (arginine vasopressin)
- CADPS (calcium dependent secretion activator)
- CALCA (calcitonin related polypeptide alpha)
- CCK (cholecystokinin)
- CGB3 (chorionic gonadotropin subunit beta 3)
- CGB7 (chorionic gonadotropin subunit beta 7)
- CGB8 (chorionic gonadotropin subunit beta 8)
- CHGA (chromogranin A)
- CRH (corticotropin releasing hormone)
- CYB561 (cytochrome b561)
- DBH (dopamine beta-hydroxylase)
- EHMT1 (euchromatic histone lysine methyltransferase 1)
- FOXK2 (forkhead box K2)
- GAL (galanin and GMAP prepropeptide)
- GDI2 (GDP dissociation inhibitor 2)
- GHRL (ghrelin and obestatin prepropeptide)
- GRP (gastrin releasing peptide)
- HAPLN1 (hyaluronan and proteoglycan link protein 1)
- HTR7 (5-hydroxytryptamine receptor 7)
- INSM2 (INSM transcriptional repressor 2)
- KCNC4 (potassium voltage-gated channel subfamily C member 4)
- KCND3 (potassium voltage-gated channel subfamily D member 3)
- LNPEP (leucyl and cystinyl aminopeptidase)
- MARCHF7 (membrane associated ring-CH-type finger 7)
- NGF (nerve growth factor)
- NMU (neuromedin U)
- NPS (neuropeptide S)
- NPTX2 (neuronal pentraxin 2)
- NPY (neuropeptide Y)
- NTS (neurotensin)
- OXT (oxytocin/neurophysin I prepropeptide)
- P2RY14 (purinergic receptor P2Y14)
- PAM (peptidylglycine alpha-amidating monooxygenase)
- PDYN (prodynorphin)
- PENK (proenkephalin)
- POMC (proopiomelanocortin)
- PPY (pancreatic polypeptide)
- PRLR (prolactin receptor)
- PTPRN2 (protein tyrosine phosphatase receptor type N2)
- RAB3A (RAB3A, member RAS oncogene family)
- RAB3D (RAB3D, member RAS oncogene family)
- REN (renin)
- REST (RE1 silencing transcription factor)
- RORC (RAR related orphan receptor C)
- RPH3A (rabphilin 3A)
- SCG5 (secretogranin V)
- SLC17A9 (solute carrier family 17 member 9)
- SLC18A1 (solute carrier family 18 member A1)
- SLC18A2 (solute carrier family 18 member A2)
- SST (somatostatin)
- SYNPR (synaptoporin)
- SYP (synaptophysin)
- SYT2 (synaptotagmin 2)
- SYT3 (synaptotagmin 3)
- TAC1 (tachykinin precursor 1)
- TAC3 (tachykinin precursor 3)
- TH (tyrosine hydroxylase)
- THOP1 (thimet oligopeptidase 1)
- TRPC7 (transient receptor potential cation channel subfamily C member 7)
- UCHL1 (ubiquitin C-terminal hydrolase L1)
- UNC13B (unc-13 homolog B)
- UTS2 (urotensin 2)
- VAMP2 (vesicle associated membrane protein 2)
- VIP (vasoactive intestinal peptide)
- ZBP1 (Z-DNA binding protein 1)
